bent bone dysplasia syndrome 1
Xenopus tropicalis, Alliance of Genome Resources disease annotations

A bone remodeling disease characterized by poor mineralization of the calvarium, craniosynostosis, dysmorphic facial features, prenatal teeth, hypoplastic pubis and clavicles, osteopenia, and bent long bones that has material basis in heterozygous mutation in the FGFR2 gene on chromosome 10q26.

Identifier: DOID:0060992
Synonyms: BBDS1; FGFR2-related bent bone dysplasia; perinatal lethal bent bone dysplasia
Parent terms: is a autosomal dominant disease; is a Bent Bone Dysplasia Syndrome
Evidence codes: IEA electronic annotation

Associated genes (1):
- fgfr2 (fibroblast growth factor receptor 2): implicated via orthology, IEA based on FGFR2 (Hsa)
